microRNA set: TRIM47
Species: Homo sapiens
Database: miEAA, miRTarBase mature

microRNAs (1):
- hsa-miR-7-5p
